Organism: Mus musculus
Source: miEAA, NPInter mature

microRNAs (2):
- mmu-miR-186-5p
- mmu-miR-876-5p

microRNA set: NONMMUG012540
